# CLEFT LIP AND PALATE-CRANIOFACIAL DYSMORPHISM-CONGENITAL HEART DEFECT-HEARING LOSS SYNDROME

Organism: Rattus norvegicus
Source: Rat Genome Database disease ontology annotations
Evidence codes: ISO sequence orthology

This is a syndromic disease that has developmental abnormalities involving structures of the heart, cleft lip/palate, craniofacial dysmoprhism, and hearing loss. It has material basis in mutation in the HYAL2 gene on chromosome 3p21.31.

Genes annotated directly (1):
- Hyal2 (hyaluronidase 2): ISO from ClinVar PMID:25741868

Identifier: DOID:9009257
Synonyms: CLEFT LIP AND PALATE/CRANIOFACIAL DYSMORPHISM/CONGENITAL HEART DEFECT/HEARING LOSS SYNDROME; cleft lip and palate, craniofacial dysmorphism, congenital heart defect, deafness syndrome; hyaluronidase 2 deficiency
Parent terms: is a orofacial cleft; is a congenital heart disease; is a Hearing Loss; is a Craniofacial Abnormalities
